Transcription factor: NR3C1 (nuclear receptor subfamily 3 group C member 1) (part 5 of 10)
Species: Homo sapiens
Database: UniBind robust binding sites
Method: ChIP-seq peaks with a well-placed motif match, within 1000 bases of a transcription start site; from most of the collection's experiments

Genes with a site, most supported first, continued:
AC004918.4, RN7SL481P, TPK1, RNY3, ZNF786, ZNF398, ZNF425, RN7SL521P, AC006357.1, ENSG00000289418, ENSG00000275461, AGPAT5, ENSG00000249898, ENSG00000253695, PINX1, NEIL2, ENSG00000284610, VPS37A, CNOT7, SLC7A2-IT1, PSD3-AS1, ENSG00000279858, PPP3CC, AC107373.2, ELP3,
RNU6-178P, AC025871.3, EXTL3, DUSP4, GTF2E2, WRN, PURG, AC068931.1, PLPP5, ADAM32, ENSG00000253133, ENSG00000289514, VDAC3, RNF170, MIR4469, RGS20, TCEA1, CHCHD7, PLAG1, SDR16C6P, AC013644.1, CA8, GGH, ARMC1, ENSG00000213003,
EYA1, RDH10, STAU2, AC103952.1, HEY1, LINC01607, IMPA1, WWP1-AS1, NBN, TMEM64, CFAP418-AS1, UQCRB-AS1, SDC2, TSPYL5, POP1, RIDA, COX6C, AC105328.1, SUMO2P19, RNU6-1224P, AZIN1, ENSG00000289653, LRP12, AC025508.1, SAMD12,
RN7SKP155, TMEM65, MYC, ENSG00000278324, CYRIB, PHF20L1, ENSG00000254313, AC083843.2, ENSG00000289405, AGO2, DENND3, SLC45A4-AS1, MINCR, PYCR3, TONSL, PPP1R16A, ZNF517, SMARCA2, VLDLR, VLDLR-AS1, AL513412.1, DMAC1, RNU6-319P, PSIP1, CNTLN,
SAXO1, RRAGA, MLLT3, FOCAD-AS1, PLAA, IFT74-AS1, RIGI, SIGMAR1, RUSC2, TESK1, CD72, HRCT1, CLTA, MELK, SLC25A51, SHB, SMC5, ENSG00000268364, TRPM6, DNAJB5P1, GNAQ, CEP78, AL162726.1, RASEF, KIF27,
ENSG00000165121, LOC112268032, CKS2, AL157827.2, SUSD3, AL807757.2, CDC14B, TSTD2, NCBP1, ZNF189, AL450426.1, AL512649.2, ELP1, ABITRAM, C9orf152, KIAA1958, ENSG00000230185, WDR31, TNFSF15, TRIM32, ASTN2, TRAF1, PDCL, ENSG00000289285, RABEPK,
MAPKAP1, MVB12B, AL161731.1, PTGES2, MIR199B, MIR3154, LRRC8A, KYAT1, NUP188, DOLK, PRRX2, ENSG00000285287, TSC1, SURF4, STKLD1, RNU6ATAC, COL5A1, TMEM250, DKFZP434A062, NOTCH1, MIR4674, AGPAT2, ENSG00000204003, LCN6, TMEM141,
ENSG00000272896, LCN12, EHMT1, ARRDC1-AS1, MT-ND1, MT-TL1, MT-ND3, MT-ND4, MT-CO3, MT-TG, MT-TR, MT-ND4L, MT-ND6, MT-CYB, MT-TE, KRT18P53, CLCN4, ARHGAP6, ACE2, ADGRG2, AC004470.1, SAT1, SAT1-DT, LOC127933115, PDK3,
H2BP7, TAB3, BCOR, ENSG00000235685, ATP6AP2, ENSG00000237875, NDP, LINC01204, ZNF674-AS1, ZNF674, RNU6-1189P, ENSG00000237351, ENSG00000188459, PCSK1N, MAGED1, AMER1, FOXO4, GJB1, OGT, ERCC6L, XIST, FTX, ENSG00000277922, RTL3, SH3BGRL,
HMGN5, ENSG00000252296, NXT2, ENSG00000235656, WDR44, RNF113A, NDUFA1, THOC2, STAG2, DCAF12L1, BCORL1, ELF4, ZNF280C, CT55, ENSG00000284994, SLC9A6, ARHGEF6, TREX2, HAUS7, ENSG00000260081, FAM3A, PLEKHN1, HES4, AGRN, PUSL1,
LINC01770, ATAD3A, CDK11B, FO704657.1, TMEM52, ENSG00000233542, LOC124903824, ENSG00000238164, CAMTA1, ENSG00000232848, ENO1, ENO1-AS1, SLC2A5, LINC02606, RNA5SP40, PIK3CD, CLSTN1, PGD, CENPS-CORT, AL354956.1, SRM, EXOSC10, ENSG00000230337, CASP9, DDI2,
CPLANE2, RCC2, ENSG00000290096, KLHDC7A, ENSG00000158747, OTUD3, AL139254.3, CAMK2N1, SH2D5, AL663074.1, LINC00339, LINC01635, ENSG00000289694, AL445471.2, ENSG00000284657, RHCE, MACO1, AUNIP, AL033528.2, ENSG00000252190, LOC124900433, CEP85, UBXN11, ZNF683, SFN,
NR0B2, RPL32P6, STX12, RPA2, ENSG00000238231, AL353622.2, SNORA73B, AL357500.1, ENSG00000229447, ENSG00000229167, LCK, RBBP4, TSLIG1, SYNC, TRIM62, MAP7D1, OSCP1, MANEAL, SF3A3, RRAGC, RRAGC-DT, OXCT2P1, PPIE, LINC02811, ZFP69B,
ZFP69B-DT, SCMH1, SCMH1-DT, GUCA2B, IPO13, ENSG00000288573, B4GALT2, TMEM53, ARMH1, PLK3, AKR1A1, POMGNT1, CMPK1, BEND5, RNA5SP48, TUT4, COA7, SCP2, PODN, LRRC42, TTC4, PARS2, USP24, LINC01755, AL445193.2,
AL035411.3, TACSTD2, JUN, LINC02777, AC099791.4, DOCK7, DOCK7-DT, LINC00466, ROR1-AS1, AK4, ANKRD13C, ANKRD13C-DT, AK5, MIGA1, RNA5SP21, AL353651.1, SAMD13, AC104169.1, GBP1P1, ZNF326, ENSG00000228175, EVI5, TMED5, CCDC18, LOC100421273,
FNBP1L, ENSG00000224093, MIR760, ARHGAP29-AS1, RWDD3, RWDD3-DT, AL683887.1, MIR137HG, MIR137, MIR2682, FRRS1, SLC71A1, EXTL2, AC095032.2, ENSG00000226822, CLCC1, CYB561D1, GSTM3, INKA2, INKA2-AS1, DDX20, LOC101928718, OLFML3, ENSG00000225650, TRIM33,
SIKE1, TSPAN2, ENSG00000233730, VANGL1, LINC01779, TENT5C, TENT5C-DT, WDR3, GDAP2, SPAG17, LOC105378930, WARS2, WARS2-AS1, AC239800.2, ENSG00000290121, RNU1-154P, PEX11B, GNRHR2, RNVU1-3, SF3B4, MTMR11, OTUD7B, C1orf56, RFX5, TUFT1,
AL365436.2, MRPL9, OAZ3, RORC, DENND4B, ENSG00000289935, ZBTB7B, EFNA4, EFNA4-EFNA3, ENTREP3, CLK2, HCN3, LOC124904686, ARHGEF2-AS2, SSR2, RAB25, MEX3A, GPATCH4, AIM2, LINC01133, DCAF8, ENSG00000289106, AL592295.4, AL592295.5, FCRLB,
DDR2, ENSG00000230739, TADA1, SFT2D2, ENSG00000289466, BLZF1, NME7, F5, FIRRM, METTL18, Z97200.1, SUCO, KLHL20, RNU6-307P, TNR, ENSG00000213058, C1orf220, MR1, LINC01686, APOBEC4, LOC124904471, ENSG00000228238, IPO9, IPO9-AS1, RNPEP,
PTPRVP, ENSG00000235449, ACTG1P25, ENSG00000291234, RABIF, ADORA1, LAX1, AL592146.2, AL592146.1, ETNK2, ENSG00000288934, RNA5SP74, LEMD1, SLC60A1, RAB29, AC119673.1, RAB7B, CTSE, IKBKE, ENSG00000279946, IL20, ENSG00000224260, TRAF3IP3, AL022397.1, LOC124904503,
TRAF5, KCTD3, ENSG00000286775, TLR5, AL359979.1, TP53BP2, ENSG00000288999, ENSG00000227621, ENSG00000234476, AC092811.1, TMEM63A, SDE2, ENSG00000289341, ACBD3, LIN9, LOC124904530, PSEN2, ENSG00000288674, ENSG00000230005, OBSCN-AS1, H2BC27P, RNA5SP18, LOC100421842, RN7SKP276, NUP133,
ENSG00000223635, ABCB10, ENSG00000224407, COG2, CAPN9, TRIM67, ENSG00000229228, PCNX2, ENSG00000251508, MIR4427, AL732292.2, OPN3, CHML, ENSG00000272865, RPL10AP5, ENSG00000224727, ENSG00000272195, TFB2M, RPL7AP82, ZNF670-ZNF695, ZNF670, LINC02897, DDX20P1, LARP4B, ENSG00000289597,
GDI2, AL596094.1, IL15RA, RBM17, GATA3-AS1, ENSG00000279575, CCDC3, CDNF, HSPA14, MSANTD7, ST8SIA6, AL358780.1, ENSG00000284951, MPP7, EPC1-AS1, CCDC7, ENSG00000286409, ENSG00000226386, NAMPTP1, ZNF248, ENSG00000236514, AL138760.1, ENSG00000227121, AC067751.1, HERC4,
ENSG00000213025, SUPV3L1, COL13A1, TYSND1, PPA1, EIF4EBP2, UNC5B-AS1, SLC29A3, DNAJC9, DNAJC9-AS1, MRPS16, BMS1P4-AGAP5, GLUD1P3, BMS1P4, ENSG00000290737, SEC24C, LOC124902453, NDST2, ENSG00000272916, CAMK2G, ADK, VDAC2, ENSG00000272692, LRMDA, RN7SL518P,
RPS24, TMEM254, ENSG00000230091, PRXL2A, NRG3, LINC02650, AL390786.1, WAPL, WAPL-DT, GLUD1, AL157893.2, FAS, TNKS2, TNKS2-DT, IDE, ENSG00000232805, MYOF, HELLS, CYP2C8, TCTN3, RNA5SP324, FRAT1, AL355490.2, RRP12, ZDHHC16,
EXOSC1, ANKRD2, R3HCC1L, HPS1, HPS1-AS1, ENSG00000289758, HPSE2, CYP2C23P, HIF1AN, KAZALD1-DT, BTRC, KCNIP2-AS1, LDB1, CNNM2, LOC107984265, NEURL1-AS1, CFAP43, SHOC2, BBIP1, ZDHHC6, VTI1A, ENSG00000279796, PNLIPRP1, NANOS1, LINC03036,
RN7SKP167, ATE1, ENSG00000226864, AL731566.2, C10orf88, CHST15, FAM53B, ABRAXAS2, AL157888.1, EDRF1, EDRF1-DT, AL158835.2, MMP21, LOC124902559, GLRX3, ENSG00000229081, AC136475.9, SIGIRR, ANO9, RASSF7, LMNTD2, EPS8L2, TALDO1, AP006621.2, ENSG00000289468,
RHOG, TRIM3, DNHD1, AC091564.6, ENSG00000291143, ENSG00000170688, NLRP10, CASC23, TMEM9B, ENSG00000254860, IRAG1-AS1, EIF4G2, LOC101928053, DKK3, AC013549.4, ENSG00000254583, COPB1, CYP2R1, SAAL1, ENSG00000255254, MRGPRX13P, SPTY2D1, E2F8, NAV2-AS4, NAV2-AS3,
LINC01495, LOC105376588, MIR8087, ENSG00000255288, MPPED2, PAX6, RCN1, EIF3M, ENSG00000255427, PAMR1, AC090692.3, SLC35C1, PEX16, ENSG00000255007, CHRM4, ENSG00000271350, AC018410.2, SLC39A13-AS1, AC090559.2, MIR3161, OR4A12P, ENSG00000238041, MED19, TMX2, TMX2-CTNND1,
OR1S1, OR5B19P, ENSG00000255139, OSBP, PATL1, STX3, MS4A6A, MS4A8, CCDC86, AP000777.2, VWCE, TMEM216, LRRC10B, SYT7, SNORA57, CSKMT, ENSG00000255432, C11orf98, TMEM223, MIR6514, STX5, STX5-DT, RCOR2, PPP1R14B, PPP1R14B-AS1,
PRDX5, TRMT112, MIR7155, AP005273.2, PPP2R5B, TM7SF2, MRPL49, FAU, CAPN1, CAPN1-AS1, LOC105369344, RNASEH2C, AP5B1, FIBP, DRAP1, C11orf68, KLC2, LOC124902694, B4GAT1, B4GAT1-DT, RBM14, RBM14-RBM4, TOP6BL, CORO1B, ALDH3B2,
TCIRG1, ENSG00000289908, ENSG00000255236, LRP5, SMIM38, ANO1, ENSG00000254924, NUMA1-AS1, MIR3165, LINC01537, RAB6A, AP002770.1, MRPL48, OR2AT2P, ENSG00000255136, GDPD5, MOGAT2, EMSY, TSKU-AS1, ACER3, ENSG00000224829, CLNS1A, RSF1, AAMDC, INTS4,
TMEM135, LOC101929174, ENSG00000233737, MRE11, ANKRD49, ENSG00000270578, ENSG00000270689, JRKL, ARHGAP42, ARHGAP42-AS1, AP001527.1, RPS6P17, LINC02552, CASP1, CARD18, ACAT1, DLAT, BCO2, SIK3, AP000936.1, MPZL3, MPZL2, ENSG00000280032, UBE4A, ATP5MG,
AP001267.1, ENSG00000285827, ARCN1, ENSG00000255239, BCL9L, HYOU1, NECTIN1, ENSG00000254854, ENSG00000288047, SC5D, AP001977.1, MIRLET7A2, HEPACAM, RPUSD4, SIRAL1, RNU4-86P, GLB1L3, ENSG00000289399, B4GALNT3, NINJ2-AS1, TEAD4, AC125807.2, AC005912.2, ENSG00000242444, FGF23,
NCAPD2, MRPL51, LPAR5, AC125494.3, C3AR1, A2ML1, ENSG00000256720, OLR1, FAM234B, H2AJ, ENSG00000289909, ZKSCAN7P1, ENSG00000250166, BCAT1, ENSG00000255921, DNAI7, ETFRF1, BHLHE41, INTS13, FGFR1OP2, TM7SF3, AC009511.2, FLJ13224, SYT10, LINC02406,
SLC38A4-AS1, SLC48A1, ENSG00000257985, ASB8, RACGAP1, RNU6-1093P, DIP2B, ENSG00000271490, HIGD1C, GALNT6, ATG101, KRT80, KRT89P, ENSG00000257808, PFDN5, ENSG00000288663, PRR13, ENSG00000257379, ATP5MC2, LINC03233, HOXC13-AS, ENSG00000251151, MIR615, ENSG00000250432, LINC02381,
CBX5, AC079310.1, GDF11, ORMDL2, SUOX, IKZF4, PAN2, TIMELESS, RBMS2, R3HDM2-DT, OS9, AGAP2-AS1, METTL1, EEF1AKMT3, ENSG00000257921, RXYLT1, ENSG00000243024, TBK1, RASSF3, RASSF3-AS1, ENSG00000255866, HELB, SAXO6, CPSF6, LYZ,
AC083809.1, LOC124902964, CCNG2P1, CAPS2, E2F7, AC079362.1, ENSG00000258215, ENSG00000258193, AC010201.1, ATP2B1, AC090016.1, LINC02404, ENSG00000257847, FGD6, ELK3, CFAP54, APAF1, GOLGA2P5, AC063947.1, RNA5SP368, NUP37, PARPBP, ENSG00000257681, NT5DC3, ENSG00000257327,
HCFC2, TXNRD1-AS1, TXNRD1, SLC41A2, C12orf75-AS1, ABTB3, RNA5SP371, ASCL4, ALKBH2, UNG, MAPKAPK5, MAPKAPK5-AS1, ENSG00000292259, ENSG00000257624, RASAL1, PLBD2, TBX5, FBXO21, VSIG10, HSPB8, CIT, RNF10, LOC128071547, ACADS, HNF1A,
AC084018.1, HCAR1, DENR, DDX55, LOC105370047, ENSG00000279087, ENSG00000279343, RIMBP2, AC117500.3, LRCOL1, PXMP2, POLE, ENSG00000256632, CHFR, ENSG00000236617, ZNF26, ZNF891, ZNF10, ENSG00000256825, LOC107984132, XPO4, SAP18, LOC124900339, AL512484.1, ENSG00000262619,
TNFRSF19, MIR2276, C1QTNF9, ENSG00000251299, RBBP8P2, LNX2, ENSG00000186184, PAN3, ENSG00000261485, HSPH1, PDS5B, ENSG00000288767, RFC3, ENSG00000288542, KBTBD7, NAA16, ESD, HTR2A, AL161421.1, ENSG00000235957, CAB39L, MIR3613, ENSG00000275559, ENSG00000276089, ENSG00000285323,
ENSG00000290856, AL356295.1, TDRD3, ENSG00000223880, LINC00561, RBM26, RBM26-AS1, LINC00373, KRT18P27, LINC00410, GPC6, AL354811.1, RAP2A, AL442067.3, RPS6P23, TMTC4, ENSG00000289594, FGF14-IT1, FGF14-AS2, EFNB2, LINC03082, AL353704.1, PCID2, CUL4A, UPF3A,
OR11G1P, RNASE9, RNASE11, RNASE11-AS1, LOC101929718, ENSG00000273586, TRAV32, TRAJ7, OR6J1, MRPL52, ACIN1, BCL2L2, NGDN, CARMIL3, EMC9, LTB4R, ENSG00000258973, AL110292.1, FOXG1, HEATR5A, HEATR5A-DT, RNU6-8, EGLN3, ENSG00000258704, ENSG00000289903,
LINC00639, FBXO33, LOC105370460, ENSG00000258636, ENSG00000289436, KLHDC1, KLHDC2, VCPKMT, FRMD6, NID2, CNIH1, ENSG00000271484, AL355073.1, LINC02284, TOMM20L, ENSG00000258658, ENSG00000258892, LINC03033, LINC01303, HIF1A-AS3, MTHFD1, ENSG00000234911, AKAP5, HSPA2, GPX2,
RAD51B, ACTN1-DT, DDX18P1, ENSG00000258957, COX16, DCAF4, ENSG00000239544, PTGR2, ENSG00000258653, AC005519.1, YLPM1, EIF2B2, MLH3, AL049780.2, BATF, AF107885.2, ENSG00000258566, SAMD15, AL138478.1, PSMC1, AL135818.3, ATXN3, PPP4R4, DICER1-AS1, PAPOLA,
ENSG00000260806, EML1, MIR370, SNORD114-22, SNORD114-21, SNORD114-26, SNORD114-25, LOC124903422, ENSG00000289049, AL137779.1, AL118558.3, ENSG00000289482, ANKRD9, ENSG00000258851, AL049840.3, KIF26A, ENSG00000258748, MIR4710, INF2, BTBD6, TEDC1, IGHV3-35, IGHV3-37, ELMO2P1, AC100836.1,
PDCD6IPP2, AC127522.1, NSMCE3, ARHGAP11B-DT, ARHGAP11B, CHRNA7, RYR3-DT, AQR, DPH6, DPH6-DT, LINC02345, AC013652.2, RAD51, RAD51-AS1, OIP5, NUSAP1, MGA, EHD4, PLA2G4E-AS1, ELL3, TRIM69, AFG2B, COXFA4L3, ENSG00000179362, AC090527.3,
LOC124900354, AC013452.2, GALK2, SLC27A2, TRPM7, LOC128092252, SPPL2A, MIR7973-1, MIR7973-2, DMXL2, ENSG00000259296, LYSMD2, AC090970.2, WDR72, RSL24D1, AC018926.2, ENSG00000285805, ENSG00000278513, MINDY2-DT, SLTM, DDX18P2, AC032011.1, CA12, PCLAF, ENSG00000259316,
PLEKHO2, ENSG00000249240, AC069368.2, PDCD7, RNU5A-1, TIPIN, AC110048.2, ENSG00000259347, MAP2K5, MAP2K5-DT, PIAS1, PAQR5, RPLP1, AC064799.2, ARIH1, ENSG00000261423, ADPGK, ADPGK-AS1, ISLR2, ISLR2-AS1, LMAN1L, MPI, PRMT2IP, SIN3A, IMP3,
LOC101929408, HMG20A, PEAK1, LINGO1, PSMA4, ENSG00000270919, MIR5572, ABHD17C, TLNRD1, SAXO2, ZSCAN2, AC087286.1, MIR1179, MFGE8, ENSG00000261549, RHCG, ARPIN, TTLL13, ENSG00000261147, NGRN, ENSG00000275674, MAN2A2, NR2F2-AS1, ENSG00000259275, LUNAR1,
SPATA41, AC015712.1, GCAWKR, AXIN1, WDR90, RHBDL1, ENSG00000279136, ENSG00000260991, TPSP2, PERCC1, MAPK8IP3-AS1, MRPS34, EME2, NHERF2, RAB26, AC009065.1, TBC1D24, ATP6V0C, ENSG00000259784, AMDHD2, CEMP1, MIR3178, PAQR4, ZNF263, TIGD7,
ZNF75A, CREBBP, PPL, ABAT, GRIN2A, RN7SL493P, RMI2, ENSG00000260488, RRN3, ENSG00000260735, PKD1P6, AC126763.1, MIR3180-4, MARF1, MIR484, AC130651.1, ITPRIPL2, ENSG00000261427, GPRC5B, LYRM1, DNAH3, ENSG00000280400, PALB2, DCTN5, AC008870.1,
LOC100128079, XPO6, SH2B1, AC133550.3, LOC101928188, AC009093.6, QPRT, KIF22, MVP, SEZ6L2, ASPHD1, KCTD13, ENSG00000247735, ZNF747, ZNF747-DT, ENSG00000261459, ZNF688, AC002310.2, PRR14, ENSG00000280211, MIR762, AC135048.2, ENSG00000280160, RNA5SP410, RNA5SP411,
ENSG00000260909, ENSG00000260889, N4BP1, ENSG00000289119, AC027348.1, NKD1, NOD2, SALL1, LOC105371256, AC026462.4, ENSG00000289307, LOC105371279, MT1IP, ADGRG3, GOT2, CDH8, ENSG00000259846, DYNC1LI2, DYNC1LI2-DT, FBXL8, AC027682.3, AC020978.6, ENSG00000279621, SMPD3, AC099521.3,
NIP7, COG8, EXOSC6, DDX19A, DDX19A-DT, AC009097.2, ENSG00000260848, PSMD7, PSMD7-DT, GLG1, AC099508.1, ENSG00000279991, ENSG00000280274, ENSG00000279378, DYNLRB2, ENSG00000259867, CDYL2, ENSG00000197943, OSGIN1, CRISPLD2, ZDHHC7, AC018695.6, ENSG00000268804, ENSG00000260944, SLC7A5,
MIR5189, PIEZO1, ENSG00000205018, ENSG00000261226, CBFA2T3, ENSG00000256982, AC010538.1, CDK10, LINC02166, FANCA, GLOD4, MRM3, NXN, AC144836.1, YWHAE, TLCD2, RN7SL624P, TSR1, ENSG00000289388, ATP2A3, MIR6864, MIR6865, ENSG00000262678, ZNF594, NUP88,
RPAIN, ENSG00000215067, RNASEK, ACAP1, KCTD11, TMEM95, AC026954.3, TNK1, TNFSF12, TNFSF12-TNFSF13, ENSG00000288748, ENSG00000288993, PFAS, AC087501.2, TMEM220, TMEM220-AS1, ENSG00000285220, MIR744, AC005244.2, RNU6-314P, MIR1288, SNHG29, ENSG00000277108, ENSG00000278864, FLCN,
ENSG00000264187, SMCR8, TOP3A, EPN2-AS1, B9D1, MAPK7, AC115989.1, AKAP10, ENSG00000289453, ENSG00000264617, VTN, SLC13A2, BLTP2, PROCA1, RPL23A, SNORD42B, DHRS13, AC024619.2, SSH2, AC023389.1, DPRXP4, ENSG00000264148, ENSG00000264300, TMEM98, ENSG00000289211,
AC022706.1, SLFN12L, AC243773.2, MRPL45, PSMB3, ERBB2, PGAP3, PSMD3, MIR6884, ENSG00000248807, LOC100505782, STAT5A, CAVIN1, AARSD1, PTGES3L-AARSD1, RUNDC1, PTGES3L, LOC124904135, MPP2, CCDC43, ENSG00000279879, GJC1, MIR6784, HEXIM2, ENSG00000224505,
AC091132.2, ENSG00000291175, EFCAB13, ENSG00000228782, ENSG00000291120, KPNB1, OSBPL7, COPZ2, MIR152, HOXB5, ENSG00000251461, B4GALNT2, NGFR-AS1, COL1A1, AC015909.4, MRPL27, EME1, SPAG9, DGKE, TRIM25, AC015912.3, AC015813.4, SEPTIN4, RNVU1-34, YPEL2,
MIR4729, WFDC21P, PPM1D, INTS2, CYB561, DCAF7, ENSG00000288894, LIMD2, ENSG00000125695, PSMC5, FTSJ3, ERN1, ENSG00000289957, AC007448.5, BPTF, AC005332.1, KCNJ2, RNA5SP448, NHERF1, ENSG00000266036, MIR3615, FDXR, MRPL58, SUMO2, MIF4GD,
SLC25A19, CASKIN2, TSEN54, RECQL5, SAP30BP, ITGB4, AC087289.5, FBF1, AANAT, UBE2O, AC015802.5, AC015802.1, LOC122455342, RNU4-47P, TMC8, SYNGR2, AFMID, ENSG00000283914, SOCS3, SOCS3-DT, SCAT1, CBX8, SLC26A11, RPTOR, ENSG00000289764,
TMEM105, AC145207.6, ANAPC11, ALYREF, DUS1L, FASN, AC132938.6, AC124283.3, ENSG00000265136, FN3K, MIR8078, ROCK1P1, VAPA, AP005271.1, NAPG, CHMP1B, PRELID3A, ENSG00000279962, AC091588.2, CABLES1, TTC39C-AS1, AC012588.1, LOC105372041, DSG2, AC017100.1,
ZNF24, ENSG00000267583, LOC101927879, ENSG00000267337, MIR4319, ENSG00000288545, SMUG1P1, C18orf54, STARD6, TCF4-AS1, WDR7, FECH, AC007948.1, ENSG00000265698, ENSG00000288828, TIMM21, FBXO15, AC103808.5, ZNF516-AS1, AC027575.2, ZNF236, ZNF236-DT, AC021594.1, ADNP2, SPMAP2,
CIMAP1D, FGF22, STK11, ADAMTSL5, MBD3, UQCR11, ENSG00000267059, DOT1L-AS1, ZNF554, ZBTB7A, YJU2, ENSG00000280247, SH3GL1, MIR7-3HG, RANBP3, RANBP3-DT, RFX2, MIR6790, SLC25A23, DENND1C, TUBB4A, INSR, ENSG00000267852, CERS4, MARCHF2,
ENSG00000267775, AC008759.3, DNMT1, MRPL4, PDE4A, CDKN2D, SLC44A2, TMED1, C19orf38, ZNF700, ENSG00000267179, ZNF442, TRIR, JUNB, PRDX2, THSD8, RNASEH2A, FARSA, DAND5, LYL1, ENSG00000267582, ENSG00000141858, ASF1B, ADGRL1-AS1, POLRMTP2,
TMEM38A, NWD1, GTPBP3, CCDC194, COLGALT1, CCDC124, SSBP4, UBA52, REX1BD, NDUFA13, ENSG00000258674, LPAR2, ZNF14, ZNF43, ZNF675, RPSA2, GARRE1, SCGB2B2, ENSG00000279329, U62631.1, DMKN, NFKBID, WDR62, THAP8, ZNF566,
ZNF566-AS1, ZNF567, ENSG00000225975, ZNF790-AS1, ZNF568, ZNF607, ENSG00000267552, SIPA1L3, WDR87, AC005625.1, ENSG00000290031, PAF1, MED29, SELENOV, EID2B, AC011500.3, EID2, ENSG00000187534, RAB4B, ENSG00000171570, B9D2, AC243960.3, ENSG00000289298, RPS19, ARHGEF1,
RABAC1, GSK3A, ENSG00000279539, MEGF8, CEACAM1, ZNF576, IRGQ, SRRM5, ZNF230, ZNF230-DT, ZNF222, ENSG00000267022, ENSG00000267144, ENSG00000267188, ZNF229, CEACAM19, ENSG00000252200, GEMIN7, BLOC1S3, LOC124904731, INAFM1, KPTN, ENSG00000268061, NAPA, SELENOW,
CARD8-AS1, ODAD1, SYNGR4, HSD17B14, AC011450.1, TEAD2, DKKL1, PRRG2, NOSIP, FUZ, ATF5, VRK3, ZNF473, ENSG00000289950, AC011473.1, ENSG00000268711, ZNF577, ZNF649-AS1, LOC122539214, ZNF331, ENSG00000269842, ENSG00000276206, MBOAT7, TSEN34, ENSG00000224579,
RDH13, PTPRH, BRSK1, KMT5C, ZNF628, ENSG00000269859, SSC5D, LINC01864, ZNF71, ZIM2-AS1, ZNF264, ZNF543, ZNF550, ZNF586, ZNF418, ZNF274, ZNF544, ENSG00000283515, ENSG00000232098, ZNF324, RN7SL525P, ENSG00000267858, ACP1, AC108488.1, RNF144A,
GRASLND, ID2-AS1, KIDINS220, MBOAT2, ENSG00000290023, IAH1, LOC105373418, GRHL1, RRM2, AC007314.1, PDIA6, LOC105373429, MIR4429, AC106875.2, LOC100506474, AC113608.2, KCNS3, RHOB, AC009411.1, PFN4, ENSG00000276087, EFR3B, SELENOI, SLC35F6, OST4,
PPM1G, IFT172, MRPL33, FOSL2-AS1, AC074011.1, SPDYA, AC097724.1, ALK, LCLAT1, XDH, ENSG00000279544, NDUFAF7, CEBPZ, ENSG00000290100, AC009229.1, DHX57, MORN2, LOC100419512, HNRNPA1P57, ENSG00000289082, AC093833.1, SOCS5, ENSG00000222005, TTC7A, MCFD2,
PPP1R21, ENSG00000272663, CIMIP6, RPS27A, CLHC1, PRORSD1P, EFEMP1, USP34, USP34-DT, AC107081.4, B3GNT2, MDH1, UGP2, ENSG00000226756, LOC105369167, ENSG00000226819, ETAA1, AC017083.1, LINC01890, GFPT1, MXD1, PCBP1-AS1, PCBP1, TGFA, AC007881.2,
ZNF638, ENSG00000289463, EXOC6B, DGUOK, WBP1, CCDC142, HK2, HK2-DT, POLE4, TACR1-AS1, MRPL19, DNAH6, TCF7L1, RETSAT, ELMOD3, GGCX, VAMP8, RNU1-38P, ENSG00000290104, ENSG00000287362, LOC105373496, INPP4A, UNC50, COA5, AC079447.1,
C2orf15, PDCL3, LINC01849, CNOT11, ENSG00000234177, UXS1, SULT1C2, RPL39P16, EDAR, MALL, MTLN, BCL2L11, SLC30A6P1, LINC01191, STEAP3-AS1, TMEM37, LINC01823, AC010976.1, GPR17, WDR33, RNA5SP103, IMP4, R3HDM1, ZRANB3, ENSG00000229143,
ENSG00000228236, CACNB4, KCNJ3, AC061961.1, ACVR1C, ACVR1, AC092153.1, FAP, GALNT3, AC009495.3, ENSG00000254552, B3GALT1, AC073050.1, PPIG, PHOSPHO2, CFAP210, SSB, ENSG00000234350, ERICH2, GORASP2, ENSG00000232788, EVX2, HNRNPA3, AC079305.3, MIR4444-1,
IFT70A, PLEKHA3, AC093911.1, ENSG00000213126, CWC22, RPL27AP3, ITGA4, DUSP19, GULP1, ENSG00000233996, HIBCH, ENSG00000280083, ANKRD44, COQ10B, PLCL1, KCTD18, ENSG00000284084, BZW1, BZW1-AS1, RNU6-312P, BMPR2, AC064836.3, ENSG00000289490, CYP20A1, ENSG00000289294,
LOC100287498, CTLA4, ENSG00000225216, FASTKD2, MDH1B, ENSG00000237892, AC083900.1, RPE, ACADL, LOC102724849, XRCC5, LINC01963, SMARCAL1, ENSG00000235042, AC007557.3, SLC11A1, USP37, CNOT9, RNF25, STK36, CFAP65, ENSG00000290093, ANKZF1, TUBA4A, MIR153-1,
PTPRN, OBSL1, ENSG00000278083, KCNE4, ENSG00000279015, ENSG00000279964, GPR55, C2orf72, MIR4777, AC017104.1, PDE6D, UGT1A3, SCLY, HES6, TWIST2, NDUFA10, ANKMY1, PPP1R7, PASK, BOK, LOC105373974, ENSG00000235151, ENSG00000233806, SOX12, STK35,
IDH3B, ENSG00000228293, MRPS26, PCNA, FGFR3P3, ENSG00000224711, ANKEF1, AL050403.2, PCSK2, AL359511.3, SEC23B, SLC24A3-AS1, LOC124904880, RALGAPA2, ENSG00000279164, LINC01431, CST9L, ENSG00000286270, APMAP, AL035661.2, PYGB, FOXS1, LOC101929698, ENSG00000237662, CDK5RAP1,
ENSG00000288878, EIF2S2, XPOTP1, DYNLRB1, ENSG00000231034, TP53INP2, NCOA6, GDF5, SPAG4, CPNE1, RBM12, ROMO1, NFS1, SCAND1, AL121895.2, DLGAP4, SNORA60, ACTR5, TTPAL, ADA, AL118522.1, PI3, DBNDD2, PIGT, AL031663.3,
DNTTIP1, PCIF1, AL162458.1, ZNF334, SLC9A8, PEDS1-UBE2V1, LINC01273, ENSG00000228663, ENSG00000236352, CDH26, TAF4, CABLES2, OGFR, EEF1A2, AL121845.4, PCMTD2, LOC102724023, LOC105377134, LOC105369292, C21orf91, LINC00320, MIR155HG, MIR4759, RWDD2B, AF124730.1,
GRIK1-AS3, KRTAP27-1, KRTAP21-3, ENSG00000223799, IL10RB, TMEM50B, DNAJC28, GART, SON, ITSN1, CRYZL1, ENSG00000288711, LINC01436, CBR1, ENSG00000289001, HLCS-AS1, TTC3-AS1, DSCR9, AP001432.1, VPS26C, AP001412.1, KCNJ6, ERG, BRWD1, ENSG00000255568,
HMGN1, GET1, GET1-SH3BGR, B3GALT5, FAM3B, LINC01671, CFAP410, AP001062.2, TRPM2, UBE2G2, ENSG00000236519, SUMO3, LINC00316, COL18A1, AP001476.1, AP001476.2, LSS, MICAL3, SLC25A1, HIRA, MRPL40, AC000067.1, SEPTIN5, GNB1L, RTL10,
ENSG00000289960, ZNF74, SCARF2, ENSG00000235062, THAP7, THAP7-AS1, YDJC, PPIL2, MAPK1, PPM1F, IGLVV-66, ENSG00000227710, ENSG00000224144, LOC124905170, RAB36, ENSG00000227755, CABIN1, TFIP11, TFIP11-DT, ENSG00000276991, AL050402.1, LIF-AS1, RNF215, MTFP1, OSBP2,
ENSG00000213888, EIF4ENIF1, AL096701.4, RFPL2, SLC5A4-AS1, TIMP3, HMGXB4, TOM1, AL008635.1, TXN2, NCF4, RAC2, CDC42EP1, PDXP-DT, ENSG00000100101, NOL12, TRIOBP, ANKRD54, EIF3L, AL031587.2, ENSG00000291015, CBX7, ATF4, RPS19BP1, ENSG00000229999,
MRTFA-AS1, L3MBTL2, RNU6-495P, POLR3H, CENPM, NAGA, Z99716.2, TCF20, ENSG00000182057, POLDIP3, Z93241.1, RNU12, MIR1249, AL121672.3, TTC38, GTSE1, GTSE1-DT, GRAMD4, LINC00898, EPIC1, NCAPH2, LMF2, ACR, RPL23AP82, SETMAR,
TTLL3, VHL, TATDN2, ENSG00000272410, HRH1, TAMM41, TMEM40, RPL32, WNT7A, SLC6A6, ENSG00000249786, HACL1, AC090945.1, SGO1, ENSG00000231304, ENSG00000272166, TOP2B, MIR4442, CMC1, ENSG00000283563, OSBPL10-AS1, AC097639.1, POLE4P1, STAC, MLH1,
EPM2AIP1, PLCD1, ACVR2B, ACVR2B-AS1, ENSG00000230757, SS18L2, ENSG00000230084, AC099329.1, CYP8B1, AC006058.1, ENSG00000280435, CXCR6, FYCO1, ENSG00000288717, CCDC12, PTPN23, PTPN23-DT, ELP6, CCDC51, TMA7, ENSG00000164053, AC134772.1, UQCRC1, WDR6, MIR425,
USP19, U73169.1, MANF, ENSG00000288988, TEX264, LOC124906237, ACY1, TLR9, TWF2-DT, TWF2, NEK4, MIR8064, WNT5A, IL17RD, RPS8P5, ENSG00000174840, AC092418.2, FLNB, KCTD6, ACOX2, AC093418.1, PTPRG-AS1, THOC7, PSMD6, LRIG1,
RN7SL418P, MTCO3P47, ENSG00000288793, AC117461.1, AC099542.1, LINC03214, VGLL3, AC106719.1, COL8A1, LINC01990, MYH15, NECTIN3, USF3, ATP6V1A, AC108693.2, GRAMD1C, GAP43, LINC00901, ENSG00000274732, IGSF11, GSK3B, MTCO2P29, NAP1L1P3, EAF2, IQCB1,
RPS15AP16, ENSG00000289351, FAM86HP, COL6A6, RNU6-726P, TOPBP1, ENSG00000291042, AC080128.2, DBR1, PIK3CB, XRN1, ATR, HLTF, HLTF-AS1, EEF1A1P45, ENSG00000239351, ENSG00000278234, EIF2A, ERICH6, ERICH6-AS1, P2RY12, KIAA1328P1, AC117394.2, ENSG00000289885, SSR3,
LEKR1, CCNL1, MFSD1, AC080013.5, IQCJ-SCHIP1, NMD3, LINC02067, ENSG00000243044, ENSG00000206120, TERC, Telomerase-vert, EIF5A2, AC061708.1, LOC124900562, PIK3CA, ZNF639, MFN1, RPL29P34, DNAJC19, ENSG00000276690, AC012081.1, KLHL6-AS1, KLHL6, MAP3K13, TMEM41A,
TMEM41A-DT, IGF2BP2, ENSG00000226652, SNORD2, AC092941.1, AC092941.2, IL1RAP, GMNC, MB21D2, ATP13A5, AC024559.1, ENSG00000225742, CPN2, ENSG00000231770, MIR3137, AC233280.1, SDHAP1, FBXO45, WDR53, PIGX, CEP19, SENP5, ENSG00000289446, NCBP2, NCBP2AS2,
AC128709.1, SDHAP4, RUBCN, ZNF718, ENSG00000248564, PCGF3-AS1, CTBP1-DT, NSD2, HTT-AS, DOK7, NSG1, MRFAP1L1, GRPEL1, C1QTNF7, TAPT1-AS1, QDPR, SLIT2-IT1, PACRGL, STIM2, STIM2-AS1, ENSG00000288940, KLHL5, RPS2P21, GABRA4, GABRB1,
RNU6-838P, ENSG00000251334, CWH43, ENSG00000250815, PAICS, PPAT, AC096588.1, UBA6, UBA6-DT, ENSG00000290407, RNU6-520P, RNU6-784P, COX18, ENSG00000249942, AC096759.1, BMP2K, BMP2K-DT, AC092542.1, ANTXR2, COPS4, MMRN1, CCSER1, ADH5, C4orf54, MIR8066,
PPP3CA, SLC39A8, AF213884.3, LRRC37A15P, KRT8P46, CISD2, CXXC4-AS1, PPA2, ARHGEF38, ENSG00000250522, RNU6-733P, ENSG00000288685, FAM241A, TRAM1L1, TRPC3, TRPC3-AS1, FGF2, FAT4, AC082650.2, ENSG00000248397, RNF150, RN7SKP235, TMEM184C, ENSG00000251298, DCLK2,
LRBA-AS1, LRBA, RPS3A, RN7SL446P, FHDC1, ENSG00000287642, FGG, MAP9, CTSO, PPID, TRIM60P14, SCRG1, DCTD, STOX2, MIR3945HG, FAM149A, FAT1, LRRC14B, ENSG00000248925, PDCD6, PDCD6-AHRR, ENSG00000248949, ENSG00000279908, LOC124901165, ICE1,
ICE1-DT, TENT4A, MARCHF6, LINC01513, ENSG00000286970, ENSG00000243538, AC026790.1, LOC100533667, DROSHA, AC022447.2, MTMR12, TARS1, ENSG00000249572, IL7R, SKP2, LMBRD2, RANBP3L, ENSG00000248587, ISL1-DT, MIR581, AC034238.2, DHX29, ENSG00000249410, MIER3, ELOVL7,
ERCC8, NDUFAF2, SMIM15, DIMT1, ENSG00000236068, PPWD1, AC093523.1, ENSG00000249743, FOXD1, AC008581.1, WDR41, ENSG00000250330, MTX3, ENSG00000248794, XRCC4, TMEM167A, ENSG00000245526, ENSG00000289008, MEF2C-AS1, LDHBP3, ENSG00000278905, AC008522.1, LOC105379100, FAM174A, FAM174A-DT,
LOC105379104, GIN1, PPIP5K2, RN7SKP122, DCP2, CCDC112, ATG12, PRR16, CSNK1G3, ENSG00000288766, AC113398.2, ALDH7A1, PRRC1, CSF2, P4HA2, KIF3A, ZCCHC10, ENSG00000287054, ENSG00000250244, PCBD2, ENSG00000279799, MACROH2A1, AC026691.1, DCANP1, ENSG00000274934,
ENSG00000277524, NPY6R, SIL1, IK, NDUFA2, MIR3655, VTRNA1-1, ENSG00000292256, PCDHA6, AC005609.5, PCDHAC2, AC010223.1, RELL2, HDAC3, DELE1, LARS1, ENSG00000275871, MIR143, MIR378A, SYNPO, SMIM3, SPARC, FAXDC2, ENSG00000244331, AC025437.4
